# cell population proliferation

Organism: Mus musculus
Source: Gene Ontology annotations
Aspect: biological process
Further genes annotated only to more specific terms: 479
Evidence codes: IBA biological aspect of ancestor; IDA direct assay; IEA electronic annotation; IEP expression pattern; IGI genetic interaction; IMP mutant phenotype; IPI physical interaction; ISA sequence alignment; ISO sequence orthology; ISS sequence or structural similarity; TAS traceable author statement

The multiplication or reproduction of cells, resulting in the expansion of a cell population.

Genes annotated directly (158):
- Drc2: acts upstream of or within, IDA PMID:35844805
- Slco2b1: acts upstream of or within, IDA (part of cellular response to iron ion starvation) PMID:35714613; IMP (part of cellular response to iron ion starvation) PMID:35714613
- Chrd: involved in, IGI with Nog (part of forebrain development) PMID:12397106; IGI with Chrd (part of forebrain development) PMID:12397106
- Mcm7: acts upstream of or within, IDA PMID:12972605
- Tyk2 (tyrosine kinase 2): involved in, IGI with Ifna (occurs in megakaryocyte) PMID:15781341; IGI with Ifnz (occurs in megakaryocyte) PMID:15781341
- Smad4: acts upstream of or within, IMP (occurs in embryo) PMID:9420335
- Sh2d2a: acts upstream of or within, IMP PMID:10587356
- Cks2: acts upstream of or within, IGI with Cks1b PMID:18625720
- Lipa (lipase A, lysosomal acid type): acts upstream of or within, IMP (occurs in lung alveolus) PMID:14644759; IMP PMID:22383970; IMP PMID:25807535
- Colgalt2: acts upstream of or within, IMP (happens during response to lectin) PMID:30355948
- Elavl1: involved in, ISO; IEA
- Dph1: acts upstream of or within, IMP PMID:14744934
- Shh: acts upstream of or within, IGI with Gli2 (occurs in neural tube) PMID:19056373
- Six2: acts upstream of or within, IMP PMID:20515681 | involved in, ISS; IEA; ISO
- Ptges3: acts upstream of or within, IMP PMID:17438133
- Brinp1: acts upstream of or within, IMP PMID:25732823
- Myh10: acts upstream of or within, IMP (occurs in heart) PMID:12893741
- Lmx1b: acts upstream of or within, IMP (occurs in rhombomere 1) PMID:17166916; IMP (occurs in tectum) PMID:17166916
- Igfbp5: acts upstream of or within, ISO | involved in, IEA; ISO
- Ndp: acts upstream of or within, IDA PMID:15716406; IMP PMID:15716406; IMP PMID:22394677; IDA PMID:23201751; 2 more
- Atad5: involved in, IMP PMID:25404367
- Rasgrf1: acts upstream of or within, IMP PMID:12805218
- Lmntd1: acts upstream of or within, IDA PMID:15688036
- Gng2: acts upstream of or within, IDA PMID:14712229
- Ecd: acts upstream of or within, IMP PMID:19640839
- Cul1: acts upstream of or within, IMP PMID:10508527
- Il12a: acts upstream of or within, IDA (occurs in splenocyte) PMID:15843532; IGI with Il18 (occurs in splenocyte) PMID:15843532; IGI with Il12b (occurs in splenocyte) PMID:15843532
- Gnat1: acts upstream of or within, IDA PMID:14712229
- Axin2: acts upstream of or within, IMP (occurs in mammary gland) PMID:20569694
- Rcbtb2: acts upstream of or within, IMP PMID:26291700
- Stat1: involved in, IGI with Ifna (occurs in megakaryocyte) PMID:15781341; IGI with Ifnz (occurs in megakaryocyte) PMID:15781341; IEA
- Kat2a: acts upstream of or within, IMP PMID:17325035
- Nbn: acts upstream of or within, IMP (occurs in brain) PMID:15821748; IMP (occurs in cerebellum) PMID:15821748; IMP (occurs in cerebellum external granule cell layer) PMID:15821748
- Lrp1: acts upstream of or within, IMP PMID:32546759
- Appl2: acts upstream of or within, ISO
- Il18: acts upstream of or within, IDA (occurs in splenocyte) PMID:15843532; IGI with Il12a (occurs in splenocyte) PMID:15843532; IGI with Il12b (occurs in splenocyte) PMID:15843532
- Ndst1: acts upstream of or within, IMP PMID:26024086
- Lgr6: acts upstream of or within, IMP (occurs in astrocyte) PMID:30936556 | involved in, IEA
- Tgfb1: acts upstream of or within, IDA PMID:12208849; TAS PMID:8421714
- Hoxb4: acts upstream of or within, IMP (occurs in spleen) PMID:14962901; IMP (occurs in bone marrow) PMID:14962901
- Mre11a (MRE11A homolog A, double strand break repair nuclease): acts upstream of or within, IMP PMID:9224597
- Pdpn: acts upstream of or within, IMP (occurs in left lung alveolar system) PMID:16869965
- Enpp1: involved in, IGI with Runx2 (part of ligamentous ossification; occurs in skeletal ligament) PMID:22927960; IMP (part of ligamentous ossification; occurs in skeletal ligament) PMID:22927960
- Stat3: acts upstream of or within, IDA PMID:15659653 | involved in, IEA
- Ypel5: involved in, ISS
- Pes1 (pescadillo ribosomal biogenesis factor 1): acts upstream of or within, ISO
- Kcnj8: acts upstream of or within, IMP PMID:28928055
- E2f8: acts upstream of or within, IDA PMID:15722552
- Bloodlinc: acts upstream of or within, IDA PMID:28636939
- Cdk1: acts upstream of or within, IDA PMID:18625720
- Thap11: acts upstream of or within, IMP (occurs in retinal progenitor cell) PMID:26876175
- Nelfb: involved in, IMP PMID:25773599
- Lrp2 (low density lipoprotein receptor-related protein 2): acts upstream of or within, IMP (occurs in forebrain) PMID:15623804
- Mcu: acts upstream of or within, IMP (occurs in endothelial cell) PMID:27184846
- Gusb: acts upstream of or within, IMP PMID:31974587
- Rpl29: acts upstream of or within, IMP PMID:17195189
- Smad3: acts upstream of or within, IGI with Smad2 PMID:19679673
- Uchl1: acts upstream of or within, IMP (occurs in testis) PMID:12638230
- Bax: acts upstream of or within, IGI with Bcl2 PMID:10762311; IDA (occurs in liver) PMID:9176392
- Prdx1: acts upstream of or within, IMP PMID:12891360
- Rrn3: acts upstream of or within, IMP PMID:15989966
- Mcur1: acts upstream of or within, IMP (occurs in endothelial cell) PMID:27184846
- Ctnnb1: acts upstream of or within, IMP (occurs in alimentary system epithelium) PMID:15131783
- Vegfa: acts upstream of or within, IMP PMID:14722611
- Rap1b: acts upstream of or within, IPI with Rapgef3 PMID:14712229; IPI with Rapgef1 PMID:14712229
- Oca2: acts upstream of or within, IMP PMID:9548375
- Cfb (complement factor B): acts upstream of or within, TAS PMID:9238044
- Tacc1: acts upstream of or within, IMP PMID:17920017
- Morf4l1: acts upstream of or within, IMP (occurs in embryo) PMID:15798182; IMP (occurs in forebrain) PMID:15798182
- Ube2l3: involved in, ISS
- Garem1: acts upstream of or within, ISS PMID:36084556
- Ercc1: acts upstream of or within, IMP PMID:15692571
- Crk (Crk proto-oncogene, adaptor protein): involved in, IGI with Ifna (occurs in megakaryocyte) PMID:15781341; IGI with Ifnz (occurs in megakaryocyte) PMID:15781341
- Daxx: involved in, IGI with Ifna (occurs in megakaryocyte) PMID:15781341; IGI with Ifnz (occurs in megakaryocyte) PMID:15781341
- Ror1: acts upstream of or within, ISO | involved in, IEA; ISO
- Krtap21-1: acts upstream of or within, IMP (occurs in skin) PMID:17151017; IMP (occurs in coat hair follicle) PMID:17151017
- Xrcc5: acts upstream of or within, IMP (occurs in bone marrow) PMID:17554309
- Tacc2: acts upstream of or within, IMP PMID:17920017
- Hhipl1: acts upstream of or within, IMP (occurs in aortic smooth muscle cell) PMID:31163988
- Ifnar2: acts upstream of or within, IDA PMID:11154225
- Ankrd22: acts upstream of or within, IMP (occurs in progenitor cell; occurs in intestine) PMID:34217895
- Stat4: acts upstream of or within, IDA PMID:12213961 | involved in, IEA
- Cks1b: acts upstream of or within, IGI with Cks2 PMID:18625720
- Gnai2: acts upstream of or within, IPI with Rap1b PMID:14712229
- Map7: acts upstream of or within, IMP PMID:10837026
- Tbx20: acts upstream of or within, IMP (occurs in heart) PMID:15843407
- Vegfd: acts upstream of or within, IDA PMID:8876195
- Pcdha9: acts upstream of or within, ISA PMID:29477871; ISO PMID:29477871
- Abcg2: acts upstream of or within, IMP PMID:18787193
- Ppp1r8: acts upstream of or within, IMP (occurs in extraembryonic ectoderm) PMID:15199142; IMP (occurs in embryo ectoderm) PMID:15199142
- Bad: acts upstream of or within, IDA (occurs in liver) PMID:9176392
- Runx2: involved in, IGI with Enpp1 (part of ligamentous ossification; occurs in skeletal ligament) PMID:22927960
- Cdcp1: acts upstream of or within, IMP (occurs in kidney cell) PMID:33574034
- Mki67: acts upstream of or within, IDA PMID:12972605; IDA PMID:19303854
- Lig4: acts upstream of or within, IMP PMID:15175260; IMP PMID:17554302
- Enpep (glutamyl aminopeptidase): acts upstream of or within, ISO PMID:14998491 | involved in, ISS
- Mvp: involved in, IMP (occurs in fibroblast) PMID:15133037
- Ift80: acts upstream of or within, IMP PMID:32227389
- Txnrd1: acts upstream of or within, IMP (occurs in embryo) PMID:15713651
- Mcm10: acts upstream of or within, IMP (occurs in compacted morula) PMID:21693137
- Tyr: acts upstream of or within, IMP PMID:9548375
- Tacc3: acts upstream of or within, IMP PMID:17920017
- Polr3g: acts upstream of or within, IEP (occurs in liver) PMID:24107381; ISO | involved in, IBA
- Cntnap2: involved in, IMP (occurs in pvalb GABAergic interneuron) PMID:29028946; IMP (part of in utero embryonic development; part of embryonic brain development; occurs in cortical plate) PMID:32879327; ISO (occurs in pvalb GABAergic interneuron) PMID:29028946
- Brca2 (breast cancer 2, early onset): acts upstream of or within, IMP PMID:16859999; IMP PMID:17476307; IMP PMID:9171368; IMP PMID:9398843; 1 more
- Cd2ap: acts upstream of or within, IMP PMID:14512504; IMP PMID:19679673
- Bcl2l1: acts upstream of or within, IDA (occurs in liver) PMID:9176392
- Gpx1: acts upstream of or within, IMP PMID:14732290
- Dreh: acts upstream of or within negative effect, IMP PMID:23239537
- Bap1: involved in, IMP (occurs in myeloid cell) PMID:22878500
- Ankrd11: acts upstream of or within, IMP (occurs in neural stem cell) PMID:38616269; IMP (occurs in rostral migratory stream) PMID:38616269
- Ccnd1: acts upstream of or within, IMP PMID:26876175
- Itih5: acts upstream of or within, IMP (occurs in stem cell; occurs in adipose tissue) PMID:39198923
- Gpatch2: acts upstream of or within, IMP PMID:36973252
- Gnb1: acts upstream of or within, IDA PMID:14712229
- Bysl: acts upstream of or within, IMP PMID:17242206
- Pax3: acts upstream of or within, IMP (occurs in future arm mesenchyme) PMID:15132998
- Dram2: acts upstream of or within, IMP PMID:37691820
- Lhx9: acts upstream of or within, IMP (occurs in gonad) PMID:10706291
- Ankrd45: involved in, ISS; IBA; ISO
- Trp63: acts upstream of or within, IMP PMID:25503409
- Dazap1: acts upstream of or within, IMP PMID:18669443
- Cert1: acts upstream of or within, IMP (occurs in embryo) PMID:19139267
- Il12b (interleukin 12b): acts upstream of or within, IDA (occurs in splenocyte) PMID:15843532; IGI with Il18 (occurs in splenocyte) PMID:15843532; IGI with Il12a (occurs in splenocyte) PMID:15843532
- Bak1: acts upstream of or within, IDA (occurs in liver) PMID:9176392
- Dicer1: acts upstream of or within, IMP PMID:20708584
- Smad2: acts upstream of or within, IGI with Smad3 PMID:19679673
- Ostn: acts upstream of or within, IMP (occurs in fibro/adipogenic progenitor cell) PMID:38232727
- Fzd4 (frizzled class receptor 4): acts upstream of or within, IMP PMID:25414188
- Brat1: involved in, IEA; ISS; ISO
- Pax1: acts upstream of or within, IMP (occurs in sclerotome) PMID:10364424
- Prkar1a: acts upstream of or within, TAS PMID:7775586
- Tbx1: acts upstream of or within, IDA PMID:16914493
- Bop1: involved in, IMP PMID:17353269
- Anxa7: acts upstream of or within, IMP PMID:14644162
- Cops2: acts upstream of or within, IMP (occurs in blastocyst) PMID:12972599
- Ccdc146: acts upstream of or within, IMP (occurs in sperm) PMID:39245651
- Ccdc85c: acts upstream of or within, IMP PMID:37352102
- Foxc2: acts upstream of or within, IMP (occurs in sclerotome) PMID:10364424; IMP (occurs in sclerotome) PMID:9106663
- Igf1: involved in, IBA; IEA; ISO
- Pak1ip1: acts upstream of or within, IPI with Trp53 (occurs in palatal shelf) PMID:23935987
- Fabp1: acts upstream of or within, IMP (occurs in goblet cell) PMID:31905021; IMP (occurs in paneth cell) PMID:31905021
- Hmga1: acts upstream of or within, IMP PMID:15713121
- Terc: acts upstream of or within, IMP (occurs in bone marrow) PMID:17554309
- Ncf1: acts upstream of or within, IMP (occurs in liver) PMID:10987289
- Mtnap1: involved in, IMP PMID:37676315
- Il18rap: acts upstream of or within, IMP (occurs in splenocyte; happens during cellular response to interleukin-18) PMID:15843532; IMP (occurs in splenocyte) PMID:15843532
- Bcl2: acts upstream of or within, IGI with Bax PMID:10762311
- Ext1: acts upstream of or within, IMP (part of ossification; part of bone growth) PMID:21185280; IMP PMID:26024086
- Zfp36l1: acts upstream of or within, IMP PMID:15226444
- Slitrk4: acts upstream of or within, IMP (occurs in inhibitory interneuron) PMID:38736483; IMP (occurs in GABAergic interneuron) PMID:38736483
- Ercc2: acts upstream of or within, IMP (occurs in bone marrow) PMID:17554309
- Dach1: acts upstream of or within, IMP (occurs in pancreas) PMID:20869363
- Dapl1: acts upstream of or within, IDA PMID:28334846; IMP PMID:28334846
- Nog: involved in, IGI with Nog (part of forebrain development) PMID:12397106; IGI with Chrd (part of forebrain development) PMID:12397106
- Cited2: involved in, ISS (occurs in hepatocyte); IEA; ISO
- Cep120: acts upstream of or within, IMP PMID:17920017
- Urod: acts upstream of or within, ISS PMID:35714613

Genes annotated directly: involved in, IEA (5):
- Hmgb1 (high mobility group box 1)
- Thpo (thrombopoietin)
- Lgr4 (leucine-rich repeat-containing G protein-coupled receptor 4)
- Lgr5 (leucine rich repeat containing G protein coupled receptor 5)
- Mmp14 (matrix metallopeptidase 14 (membrane-inserted))

Genes annotated directly: involved in, ISS; IEA; ISO (21):
- Sack1d (scaffolding CK1 anchoring protein D)
- Pdk1 (pyruvate dehydrogenase kinase, isoenzyme 1)
- Slc20a1 (solute carrier family 20, member 1)
- Ltk (leukocyte tyrosine kinase)
- Ogfod1 (2-oxoglutarate and iron-dependent oxygenase domain containing 1)
- Sack1b (scaffolding CK1 anchoring protein B)
- Poc1b (POC1 centriolar protein B)
- Foxc1 (forkhead box C1)
- Ddx41 (DEAD box helicase 41)
- Scrib (scribbled planar cell polarity)
- Naa60 (N(alpha)-acetyltransferase 60, NatF catalytic subunit)
- Rhbdf1 (rhomboid 5 homolog 1)
- Fbxw8 (F-box and WD-40 domain protein 8)
- Larp1 (La ribonucleoprotein 1, translational regulator)
- Yme1l1 (YME1-like 1 (S. cerevisiae))
- Cdk5rap3 (CDK5 regulatory subunit associated protein 3)
- Dlx5 (distal-less homeobox 5)
- Map4k1 (mitogen-activated protein kinase kinase kinase kinase 1)
- Melk (maternal embryonic leucine zipper kinase)
- Sack1a (scaffolding CK1 anchoring protein A)
- Mrps27 (mitochondrial ribosomal protein S27)

Genes annotated directly: involved in, ISO (7):
Atg7, Fpgs, Glul, Ngf, Nrg1, Osm, Setmar

Genes annotated directly: involved in, IEA; ISO (8):
- Csf1r (colony stimulating factor 1 receptor)
- Erbb2 (erb-b2 receptor tyrosine kinase 2)
- Il6st (interleukin 6 signal transducer)
- Kank1 (KN motif and ankyrin repeat domains 1)
- Lifr (LIF receptor alpha)
- Otud6b (OTU domain containing 6B)
- Sdcbp2 (syndecan binding protein (syntenin) 2)
- Tbck (TBC1 domain containing kinase)

Genes annotated directly: involved in, ISS; ISO (5):
Esrrb, Alkbh3, Usp28, Uspl1, Usp13

Shown not to apply (1):
- Mki67 : involved in, IMP PMID:26949251

Identifier: GO:0008283
Parent terms: is a cellular process
Child terms with annotated genes: inner cell mass cell proliferation (18); trophectodermal cell proliferation (4); growth plate cartilage chondrocyte proliferation (3); mesenchymal cell proliferation (17); glial cell proliferation (24); muscle cell proliferation (40); osteoblast proliferation (6); common myeloid progenitor cell proliferation (13); chondrocyte proliferation (18); germ cell proliferation (4); fibroblast proliferation (13); epithelial cell proliferation (131); myoblast proliferation (11); cell proliferation involved in embryonic placenta development (2); cell proliferation involved in heart morphogenesis (2); neural precursor cell proliferation (108); fat cell proliferation (5); leukocyte proliferation (117); hair follicle cell proliferation (4); cell proliferation in bone marrow (2); stem cell proliferation (44); cell proliferation involved in kidney development (10); Leydig cell proliferation (1); cell proliferation involved in heart valve development (1)
